Organism: Danio rerio
Source: Gene Ontology annotations
Aspect: biological process
Evidence codes: IBA biological aspect of ancestor; IEA electronic annotation; IMP mutant phenotype; ISS sequence or structural similarity

Genes annotated directly (6):
- rock2b (rho-associated, coiled-coil containing protein kinase 2b): involved in, IEA; IBA
- rhoab (ras homolog gene family, member Ab): acts upstream of or within, IMP PMID:23201782 | involved in, IBA
- rock2a (rho-associated, coiled-coil containing protein kinase 2a): acts upstream of or within, IMP PMID:23201782 | involved in, IEA
- ek1 (eph-like kinase 1): involved in, ISS
- efna5b (ephrin A5b): involved in, ISS; IBA
- arhgef11 (Rho guanine nucleotide exchange factor 11): acts upstream of or within, IMP PMID:19307601

Genes annotated directly: involved in, IBA (24):
arhgap17a, arhgap17b, arhgap44a, arhgef15a, arhgef16, arhgef19, arhgef5, efna5a, fnbp1a, mlst8, naa20, ngef, pak1, rhoac, rhobtb1, rhobtb2b, rhobtb4, rhocb, rhoga, rock1, si:ch211-218o21.4, si:ch211-236d3.4, si:ch73-15b2.5, trip10a

Genes annotated directly: involved in, IEA (4):
abl1, baiap2a, baiap2b, zgc:158689

Further genes annotated to more specific terms (96):
abitram add1 add2 add3b alkbh4 ap1ar arhgef10 arhgef10la arhgef10lb arpin atrn baiap2l1a baiap2l1b baiap2l2b brk1 capzb cdc42ep1b cdc42ep4b cdc42ep5 cisha cracd cyfip1 cyria dbnlb ect2
evla evlb fam49al fhod1 fhod3a fhod3b flii gsna hip1ra hip1rb im:7139070 kank1a kank1b kank2 kank4 klhl41a klhl41b limk1b lmod1a lmod1b lmod2a lmod2b lmod3 mgat1b mtpn
mylka nck1b neb nrap obscna pfn1 pfn2b ppm1f rbm24a rhpn2 rnf2 rttn scin scinlb si:ch211-176g13.8 si:ch211-203d1.3 si:ch73-362m14.4 si:dkey-23k10.3 si:dkey-40c11.2 smyd2a sptb sptbn1 sptbn2 ssh1a ssh1b
ssh2a ssh2b styxl2 synpo2a synpo2b synpo2lb tesk1a tesk1b thraa thrab tmod1 tmod2 ttn.1 twf2b vaspb vill wasa wasf2 wasf3a washc5 zgc:109889

GO term: regulation of actin cytoskeleton organization
Any process that modulates the frequency, rate or extent of the formation, arrangement of constituent parts, or disassembly of cytoskeletal structures comprising actin filaments and their associated proteins.
Identifier: GO:0032956
Synonyms: regulation of actin cytoskeleton organisation
Parent terms: is a regulation of actin filament-based process; is a regulation of cytoskeleton organization
Regulates: regulates actin cytoskeleton organization
Child terms with annotated genes: regulation of actin filament length (55); regulation of actomyosin structure organization (33); regulation of actin filament organization (79)
